# UBE2QL1

Organism: Homo sapiens
Source: miEAA, NPInter mature

microRNAs (27):
- hsa-miR-1225-3p
- hsa-miR-1297
- hsa-miR-15a-3p
- hsa-miR-15b-3p
- hsa-miR-16-1-3p
- hsa-miR-192-3p
- hsa-miR-195-3p
- hsa-miR-215-5p
- hsa-miR-221-3p
- hsa-miR-26a-2-3p
- hsa-miR-26b-3p
- hsa-miR-29b-1-5p
- hsa-miR-30e-3p
- hsa-miR-3128
- hsa-miR-3138
- hsa-miR-34a-3p
- hsa-miR-34b-3p
- hsa-miR-34c-3p
- hsa-miR-424-3p
- hsa-miR-4328
- hsa-miR-4465
- hsa-miR-449a
- hsa-miR-449b-3p
- hsa-miR-490-3p
- hsa-miR-497-3p
- hsa-miR-608
- hsa-miR-6838-5p
